CHEMBL551958
Homo sapiens, DSigDB

Evidence: ChEMBL activity

Targets (1):
- GRM5 (glutamate metabotropic receptor 5)
